# 148 min post first-cleavage Ce

Organism: Caenorhabditis elegans
Source: WormBase development annotations

The time period encompassing the 148th minute post first cleavage at 20 Centigrade with respect to Sulston's lineage tree.

Genes expressed at this stage: WBPaper00040986 (86):
med-2 attf-2 cnd-1 hlh-26 pes-1 fkh-4 pgp-2 skr-8 F21D5.9 tbx-37 unc-130 cdc-5L tbx-11 ref-1 sdc-2 hmg-11 cep-1 moe-3 ceh-21 tbx-35 egl-5 nhr-2 nhr-57 sdz-28 dsl-1
sea-1 F16B12.6 dve-1 alr-1 swsn-7 cwn-1 ceh-43 gadr-1 lsy-27 eor-1 lin-39 lin-26 tps-2 pbrm-1 tbx-38 myrf-2 his-72 mir-57 ceh-6 hnd-1 sup-37 ceh-32 tlp-1 T22C8.3 isw-1
sma-9 eef-1A.1 hlh-1 B0310.2 hsp-3 pal-1 elt-1 lin-11 elt-7 ceh-36 dpl-1 lin-13 end-3 glp-1 mep-1 lin-1 mml-1 pha-4 sdz-38 aptf-4 nhr-69 die-1 egl-27 nhr-25 ZK185.1
hmg-1.2 tbx-8 nob-1 elt-6 hlh-3 nfyb-1 R144.3 lir-2 ref-2 ceh-27 F38C2.7

Identifier: WBls:0000259
Parent terms: is a occurrent; is a C. elegans life stage occurring during gastrulation; part of gastrulating embryo Ce
